Organism: Homo sapiens
Source: miEAA, GO Annotations mature

microRNAs (1):
hsa-miR-92a-1-5p

microRNA set: cellular stress response to acid chemical (GO:0097533)
